Gap junction delta-2 protein (Cx36)
Therapeutic Target Database, literature-reported target

Gene: GJD2
Synonyms: GJA9; Connexin-36
Class: Gap junction-forming connexin
Function: One gap junction consists of a cluster of closely packed pairs of transmembrane channels, the connexons, through which materials of low MW diffuse from one cell to a neighboring cell.

Drugs by highest clinical status
Investigative: octanol (inhibitor)
